Organism: Homo sapiens
Source: miEAA, GO Annotations indirect mature

microRNAs (28):
hsa-miR-30c-1-3p, hsa-miR-214-5p, hsa-miR-3913-5p, hsa-miR-3689a-3p, hsa-miR-6785-5p, hsa-miR-3122, hsa-miR-1273h-5p, hsa-miR-7106-5p, hsa-miR-6745, hsa-miR-6779-5p, hsa-miR-363-5p, hsa-miR-4728-5p, hsa-miR-450a-1-3p, hsa-miR-6883-5p, hsa-miR-6513-5p, hsa-miR-6788-5p, hsa-miR-3165, hsa-miR-30c-2-3p, hsa-miR-6799-5p, hsa-miR-3689b-3p, hsa-miR-6811-3p, hsa-miR-887-5p, hsa-miR-149-3p, hsa-miR-6514-3p, hsa-miR-3689c,
hsa-miR-383-3p, hsa-miR-30b-3p, hsa-miR-6780a-5p

microRNA set: detection of oxidative stress (GO:0070994)
